Structure: SMDVR
Species: Caenorhabditis elegans
Database: Alliance of Genome Resources curated wild-type expression
Description: Ring motor neuron/interneuron, has a posteriorly direct ed process that runs sublaterally
Identifier: WBbt:0004969
Parent terms: is a lateral ganglion right neuron; is a SMD; is a head neuron

Genes expressed here (83):
- acc-1 (Acetylcholine-gated chloride channel subunit acc-1;Ligand-gated ion channel 50): (Nematoda Life Stage, in situ reporter) PMID:26705699
- ace-3 (Carboxylic ester hydrolase): (Nematoda Life Stage, in situ reporter) PMID:26705699
- ace-4 (Carboxylic ester hydrolase): (Nematoda Life Stage, in situ reporter) PMID:26705699
- acr-15 (Acetylcholine receptor subunit alpha-type acr-15): (Nematoda Life Stage, in situ reporter) PMID:17081982
- acr-16 (Acetylcholine receptor subunit alpha-type acr-16): (Nematoda Life Stage, in situ reporter) PMID:17081982
- acr-5 (Acetylcholine receptor subunit alpha-type acr-5): (Nematoda Life Stage, in situ reporter) PMID:33378642
- add-1 (Adducin-related protein 1;Class II aldolase/adducin N-terminal domain-containing protein): (Nematoda Life Stage, in situ reporter) PMID:22307086
- C15C8.4 (Alpha-2-macroglobulin RAP C-terminal domain-containing protein): (Nematoda Life Stage, in situ reporter) PMID:33378642
- casy-1 (Calsyntenin C-terminal domain-containing protein;Secreted calsyntenin-1): (Nematoda Life Stage, in situ reporter) PMID:19287492
- ceh-100 (Homeobox domain-containing protein): (L4 larva Ce, expression assay) PMID:32814896
- ceh-21 (Homeobox protein ceh-21): (L4 larva Ce, in situ reporter) PMID:32814896
- ceh-24 (Homeobox protein ceh-24): (adult Ce, in situ reporter) PMID:28846083; (larva Ce, in situ reporter) PMID:28846083; 7 more
- ceh-30 (Homeobox protein ceh-30): (L4 larva Ce, in situ reporter) PMID:32814896
- ceh-32 (Homeobox protein ceh-32): (L4 larva Ce, expression assay) PMID:32814896
- ceh-38 (Homeobox protein ceh-38;One cut domain family member): (L4 larva Ce, in situ reporter) PMID:32814896
- ceh-39 (Homeobox protein ceh-39): (L4 larva Ce, in situ reporter) PMID:32814896
- ceh-41 (Homeobox domain-containing protein): (L4 larva Ce, in situ reporter) PMID:32814896
- ceh-44 (Homeobox protein cut-like ceh-44): (L4 larva Ce, expression assay) PMID:32814896
- ceh-48 (One cut domain family member): (L4 larva Ce, in situ reporter) PMID:32814896
- ceh-58 (Homeobox domain-containing protein): (L4 larva Ce, expression assay) PMID:32814896
- ceh-74 (Homeobox domain-containing protein): (L4 larva Ce, in situ reporter) PMID:32814896
- ceh-82 (Homeobox domain-containing protein): (L4 larva Ce, in situ reporter) PMID:32814896
- ceh-88 (Homeobox domain-containing protein): (L4 larva Ce, in situ reporter) PMID:32814896
- ceh-89 (Homeodomain-only protein): (L4 larva Ce, expression assay) PMID:32814896
- cho-1 (High-affinity choline transporter 1): (Nematoda Life Stage, in situ reporter) PMID:33378642; (Nematoda Life Stage, in situ reporter) PMID:26705699
- ckr-1 (G-protein coupled receptors family 1 profile domain-containing protein): (Nematoda Life Stage, in situ reporter) PMID:34766905; (Nematoda Life Stage, in situ reporter) PMID:35139370
- dop-6 (G-protein coupled receptors family 1 profile domain-containing protein): (Nematoda Life Stage, in situ reporter) PMID:33378642
- egl-4 (cGMP-dependent protein kinase;cGMP-dependent protein kinase egl-4): (Nematoda Life Stage, in situ reporter) PMID:12571101; (Nematoda Life Stage, in situ reporter) PMID:12495624
- exc-7 (RRM domain-containing protein): (newly molted young adult hermaphrodite Ce, expression assay) PMID:32550450
- flp-12 (FMRF-Like Peptide): (Nematoda Life Stage, in situ reporter) PMID:33378642
- flp-13 (SPSAVPLIRF-amide): (Nematoda Life Stage, in situ reporter) PMID:33378642
- flp-22 (SPSAKWMRF-amide 3): (Nematoda Life Stage, in situ reporter) PMID:15236235
- flp-7 (TPMQRSSMVRF-amide 2): (Nematoda Life Stage, in situ reporter) PMID:33378642
- gab-1 (Gamma-aminobutyric acid receptor subunit beta): (Nematoda Life Stage, in situ reporter) PMID:27740909
- gbb-1 (G-protein coupled receptors family 3 profile domain-containing protein;Gamma-aminobutyric acid type B receptor subunit 1): (Nematoda Life Stage, in situ reporter) PMID:27138642
- glc-3 (Ig-like domain-containing protein): (Nematoda Life Stage, in situ reporter) PMID:33378642
- glr-1 (Glutamate receptor 1): (Nematoda Life Stage, expression assay) PMID:7477294; (Nematoda Life Stage, in situ reporter) PMID:33378642; 3 more
- glr-4 (GLutamate Receptor family (AMPA)): (Nematoda Life Stage, in situ reporter) PMID:11222641; (Nematoda Life Stage, in situ reporter) PMID:33378642
- glr-5 (GLutamate Receptor family (AMPA)): (Nematoda Life Stage, in situ reporter) PMID:11222641
- goa-1 (Guanine nucleotide-binding protein G(o) subunit alpha): (Nematoda Life Stage, in situ reporter) PMID:7886454
- gpa-11 (Guanine nucleotide-binding protein alpha-11 subunit): (Nematoda Life Stage, in situ reporter) PMID:33378642
- grk-2 (G protein-coupled receptor kinase 2): (Nematoda Life Stage, in situ reporter) PMID:28968387
- hecw-1 (E3 ubiquitin-protein ligase hecw-1): (Nematoda Life Stage, in situ reporter) PMID:24098140
- knl-1 (Outer kinetochore KNL1 complex subunit knl-1): (Nematoda Life Stage, expression assay) PMID:38656792
- lad-2 (Ig-like domain-containing protein;Neuroglian): (Nematoda Life Stage, immunohistochemistry) PMID:18195110; (Nematoda Life Stage, in situ reporter) PMID:33378642; 1 more
- lgc-37 (Ligand-Gated ion Channel): (Nematoda Life Stage, in situ reporter) PMID:27740909
- lgc-38 (Gamma-aminobutyric acid receptor subunit beta): (Nematoda Life Stage, in situ reporter) PMID:27740909
- lgc-51 (Ligand-Gated ion Channel): (Nematoda Life Stage, in situ reporter) PMID:34388373
- lgc-52 (Ligand-gated ion channel 50): (Nematoda Life Stage, in situ reporter) PMID:34388373
- lgc-55 (Ligand-Gated ion Channel): (Nematoda Life Stage, in situ reporter) PMID:19477154
- lgc-57 (Glycine receptor subunit beta-type 4): (Nematoda Life Stage, in situ reporter); (Nematoda Life Stage, in situ reporter) PMID:33378642
- lgc-58 (Ligand-Gated ion Channel): (Nematoda Life Stage, in situ reporter)
- lim-4 (LIM/homeobox protein lim-4): (L4 larva Ce, in situ reporter) PMID:32814896
- lin-41 (Protein lin-41): (Nematoda Life Stage, expression assay) PMID:35622497
- mab-3 (Protein male abnormal 3): (L4 larva Ce, expression assay) PMID:30599092; (adult Ce, expression assay) PMID:30599092
- magi-1 (Guanylate kinase;Membrane-associated guanylate kinase, WW and PDZ domain-containing protein 2;PDZ domain-containing protein): (Nematoda Life Stage, immunohistochemistry) PMID:19242552
- msi-1 (RNA-binding protein Musashi homolog 1): (Nematoda Life Stage, in situ reporter) PMID:24630719
- ndc-80 (Kinetochore protein ndc-80): (Nematoda Life Stage, expression assay) PMID:38656792
- ntr-2 (Nematocin receptor 2): (Nematoda Life Stage, in situ reporter) PMID:23112335
- ocr-2 (Ion transport domain-containing protein): (Nematoda Life Stage, in situ reporter) PMID:33378642
- odr-2 (Homolog of Odr-2 (Two);Protein quiver;Protein sleepless): (Nematoda Life Stage, in situ reporter) PMID:11139503
- pdf-1 (Pigment dispersing factor homolog pdf-1): (Nematoda Life Stage, in situ reporter) PMID:33378642
- pxf-1 (Rap guanine nucleotide exchange factor;Rap guanine nucleotide exchange factor 2): (Nematoda Life Stage, in situ reporter) PMID:15525675
- rig-1 (neuRonal IGCAM): (Nematoda Life Stage, in situ reporter) PMID:19341471
- rig-5 (Ig-like domain-containing protein): (Nematoda Life Stage, in situ reporter) PMID:19341471
- rig-6 (Contactin rig-6): (Nematoda Life Stage, in situ reporter) PMID:19341471
- sax-3 (Protein sax-3): (Nematoda Life Stage, in situ reporter) PMID:9458046; (Nematoda Life Stage, in situ reporter) PMID:33378642
- ser-2 (G-protein coupled receptors family 1 profile domain-containing protein;Tyramine receptor Ser-2): (Nematoda Life Stage, in situ reporter) PMID:33378642
- srab-20 (Serpentine Receptor, class AB (Class A-like)): (Nematoda Life Stage, in situ reporter) PMID:33378642
- srv-32 (G-protein coupled receptors family 1 profile domain-containing protein): (Nematoda Life Stage, in situ reporter) PMID:33378642
- srx-3 (7TM GPCR serpentine receptor class x (Srx) domain-containing protein): (Nematoda Life Stage, in situ reporter) PMID:29293491
- trp-1 (Transient receptor ion channel domain-containing protein;Transient-receptor-potential-like protein): (Nematoda Life Stage, in situ reporter) PMID:29883446
- trp-2 (Transient receptor ion channel domain-containing protein): (Nematoda Life Stage, in situ reporter) PMID:29883446
- unc-17 (Vesicular acetylcholine transporter unc-17): (Nematoda Life Stage, in situ reporter) PMID:26705699
- unc-42 (Homeobox protein unc-42): (Nematoda Life Stage, in situ reporter) PMID:26705699; (Nematoda Life Stage, in situ reporter) PMID:33378642; 2 more
- unc-47 (Vesicular GABA transporter): (Nematoda Life Stage, in situ reporter) PMID:27740909
- unc-7 (Innexin;Innexin unc-7): (Nematoda Life Stage, in situ reporter) PMID:19621339
- unc-8 (Degenerin unc-8): (Nematoda Life Stage, in situ reporter) PMID:33378642
- unc-9 (Innexin;Innexin unc-9): (Nematoda Life Stage, in situ reporter) PMID:19621339
- vab-8 (Kinesin-like protein vab-8): (Nematoda Life Stage, immunohistochemistry) PMID:9581759
- wrk-1 (Ig-like domain-containing protein): (Nematoda Life Stage, in situ reporter) PMID:17027485; (Nematoda Life Stage, in situ reporter) PMID:19341471
- zag-1 (Zinc finger E-box-binding homeobox protein zag-1): (Nematoda Life Stage, in situ reporter) PMID:30291162; (L4 larva Ce, in situ reporter) PMID:32814896
- zfh-2 (Zinc Finger and Homeobox;Zinc finger homeobox protein 4;Zinc finger protein): (L4 larva Ce, expression assay) PMID:32814896
